IGHV3-64D (Homo sapiens): relations recorded in curated interaction databases

IGHV3-64D interacts with MYC (BioGRID) [PMID 35013218]; SPRTN (BioGRID) [PMID 33567341]; UFL1 (BioGRID) [PMID 32807901].